Organism: Danio rerio
Source: FishEnrichr library GO Biological Process 2018
Set type: genes annotated to a Gene Ontology biological process

Genes (13):
dusp3a dusp3b fam49a foxp3a irf7 mettl3 ndrg1b pag1 si:ch211-215c18 si:dkeyp-69c1 thy1 tnfaip8l2a tnfaip8l2b

Set: regulation of T cell activation (GO:0050863)
